protein localization to kinetochore
Candidozyma auris, Gene Ontology annotations

Any process in which a protein is transported to, or maintained at, the kinetochore.

Identifier: GO:0034501
Synonyms: protein localisation to kinetochore
Parent terms: is a protein localization to chromosome, centromeric region; is a protein localization to condensed chromosome
Child terms with annotated genes: protein transport along microtubule to kinetochore (2)
Aspect: biological process
Evidence codes: IEA electronic annotation

Genes annotated directly (3):
- B9J08_001348: acts upstream of or within, IEA
- B9J08_001868: acts upstream of or within, IEA
- B9J08_001040: acts upstream of or within, IEA

Further genes annotated to more specific terms (2):
B9J08_004970, B9J08_002403
